Gene set: PMC2955169-NIHMS230545-supplement-6.xls-mRNA Expressed genes-AATK AATK
Species: Homo sapiens
Database: Enrichr library Rummagene kinases
Study: PMC2955169
Set type: gene sets mined from supplementary tables of open-access papers
Resource: https://rummagene.com/

Genes (454):
ABHD14A, ABHD14B, ABR, ACAP3, ACOT1, ACOT2, ACOT4, ACTA1, ACTL10, ACTL6B, ADAM19, ADAM33, ADAMTS13, ADGRB1, ADRA2A, ADRB1, AGAP2, AGRN, AIRE, ALG3, ALLC, AMN, ANKLE1, ANKRD13B, ANO8,
APC2, ARHGAP45, ARHGEF4, ARID3C, ARID5A, ASCL2, ASIP, ATG9B, ATP8B3, B3GNT6, BAIAP2L2, BAIAP3, BCL2L10, BDH1, BHLHE23, BLCAP, BORCS6, BTNL9, BUB1B-PAK6, C1QL4, C1QTNF12, CACNA1B, CACNA1I, CACNA2D4, CALCA,
CALY, CARD10, CBLN4, CBR3, CBX6, CCDC177, CCDC185, CCDC88B, CCR10, CD248, CD37, CD6, CD8A, CDKN1C, CDT1, CENPB, CES2, CFD, CGAS, CGB1, CGB2, CGB3, CGB5, CGB7, CGB8,
CHID1, CHRD, CHRNE, CHST8, CILP2, CLDN4, CLDN5, CLDN6, CLDN9, CLEC3B, CMTM1, CMTM2, COL14A1, COL9A2, COMP, CORO6, COX6A2, COXFA4L2, CPLX1, CPSF3, CRB2, CRELD1, CRIP1, CRIP2, CRYAA,
CTU1, CYP26C1, CYP2A13, CYP2A6, CYP2A7, DACT3, DES, DGKQ, DHH, DLGAP4, DMRT2, DNAAF3, DNAJA4, DNASE1L2, DNM1, DPF1, DPP6, DPP7, DRD4, DUSP22, DUSP8, E4F1, ECHDC3, ECRG4, EDNRB,
EEF1A2, EEF2K, EFNA2, EIF2AK4, ELAVL3, ENTPD2, EPS8L1, EPS8L2, ESPN, ESPNL, EVI5L, EXOC3L1, EXOC3L4, EXOC6, F12, F7, FAM89A, FANK1, FBXL6, FDPS, FRG1, FSCN2, FUT4, FUZ, GAL3ST2,
GALR2, GALR3, GAPDHS, GAS2L1, GBGT1, GCK, GDF1, GDF7, GGN, GHSR, GIPC3, GMPPA, GNAS, GNG13, GP1BB, GP5, GPR153, GPR27, GPR75, GPRIN1, GPRIN2, GREM2, GRIN1, GRIN2D, GRK4,
GSC2, GUCY2D, H3C13, H3C14, H3C15, HCN2, HES2, HHIPL1, HIC1, HPCAL4, HPDL, HPN, HS3ST6, HSPA12B, HSPB9, HTR1A, HTR6, IAH1, ICAM4, ICAM5, IDUA, IFITM1, IFITM3, IGDCC4, IL17D,
ILDR2, INPP5A, INPPL1, INSRR, INTS1, IQSEC3, IRX4, ITGB7, ITPKA, JPH4, KANK3, KBTBD11, KCNA7, KCNH2, KCNH3, KCNH6, KCNJ9, KCNK4, KCNK7, KCNQ1, KDM6B, KIF12, KIRREL2, KLF16, KMT5A,
KREMEN2, LAPTM4B, LCK, LFNG, LHB, LRRC24, LRRC61, LRRK1, LTB4R, LTBP3, LTBP4, LTBR, LY6E, LY6H, MACROD1, MAFF, MAL, MALL, MAN2B1, MANEAL, MAP3K11, MAP3K14, MAP3K6, MAP7D1, MAPK11,
MAPK8IP2, MAPK8IP3, MARCKS, MATK, MCOLN1, MDGA1, MEPCE, MIB2, MINK1, MKNK2, MON1A, MPDU1, MPV17, MST1, MST1L, MTHFSD, MXRA8, MYL9, MZF1, NAALADL1, NDN, NEFH, NHLRC1, NKAIN1, NKD1,
NKPD1, NKX6-2, NLGN2, NNAT, NOS3, NOSIP, NOTUM, NOXO1, NPY, NR1I2, NR5A1, NSMF, NXNL2, NXPH4, OAZ1, OBSCN, OLIG2, OPLAH, OTOP2, OTUB1, OTX1, P2RX5, PAK6, PAQR4, PCDH8,
PCDHGC5, PDE2A, PDLIM7, PDPN, PEG10, PHACTR3, PHOX2A, PHPT1, PIF1, PKN1, PKP1, PKP3, PLCXD1, PLEKHG5, PLEKHG6, PLEKHH3, PLEKHN1, PLLP, PNCK, PNPLA6, PNPLA7, POMT1, POU4F3, PPFIA3, PPP1R13L,
PRKCH, PRLHR, PRMT2, PROSER2, PRPH, PRR15, PRRT3, PSMD5, PSMG3, PTBP1, PTGDR2, PTGER1, PTH1R, PTPRN2, RASIP1, RASL10A, RBPJL, RESP18, RFX1, RIOX2, RNF207, RNF212, RRAD, RTEL1, RTN4RL2,
S1PR5, SAMD11, SCARF2, SCRT1, SCRT2, SEMA3B, SEMA5B, SEPTIN5, SFN, SGCE, SH2B2, SH2D6, SHANK1, SHANK3, SHE, SIPA1, SLC16A3, SLC16A8, SLC18A3, SLC25A39, SLC27A1, SLC29A4, SLC30A2, SLC35D3, SLC35E4,
SLC43A2, SLC6A11, SLC9A3, SLITRK1, SMG6, SNCB, SNURF, SOST, SOX15, SOX9, SP5, SPACDR, SPIB, SPON2, SSBP4, SSTR1, STAP2, STARD10, SYN1, SYNGR3, SYT15, SYT15B, SYT3, TACR3, TBKBP1,
TBL3, TBPL2, TCEA3, TCIRG1, TDRD5, TFAP2E, TFEB, THEM6, TM6SF1, TMC4, TMC6, TMC8, TMEM121, TMEM121B, TMEM132E, TMEM176A, TMEM176B, TMEM190, TMEM259, TMEM88, TNFAIP2, TNFRSF1A, TNFRSF1B, TONSL, TP73,
TPGS1, TPPP3, TRH, TRIM47, TRIM54, TRIM67, TRIO, TRPM4, TSPYL5, TTC22, TTC9B, UCKL1, UCN, UPF1, USH1G, VPS28, VSTM2L, WDR90, WNT3A, ZCWPW1, ZDHHC1, ZNF354C, ZNF423, ZNF454, ZNF653,
ZNF667, ZNF777, ZNF880, ZZEF1
